Set: MP:0008450 retinal photoreceptor degeneration
Species: Mus musculus
Database: Enrichr library MGI Mammalian Phenotype 2017
Set type: genes associated with a phenotype

Genes (52):
Slc6a6 Dnajc5 Rpgrip1 Pde6a Mertk Lrat Mitf Abca4 Ush2a Rd3 Ctnna1 Agtpbp1 THUMPD3-AS1 Gnptab Elovl4 Prom1 Rho Atp8a2 Ccr2 Rpe65 Rpgr Tulp1 Crocc Ahi1 Pde6b
Rorb Chm Bbs10 Guca1a Ctsd Sdccag8 Grk1 Rp1 Cngb1 Fam161a Lztfl1 Ercc8 Gngt1 Vldlr Spata7 Ccdc66 Lrp5 Mef2d Lpcat1 Crx Atxn7 CCL13 Atp1b2 Cacna1f Rbp3
Nrl Clcn2
